Organism: Homo sapiens
Source: Enrichr library Rummagene signatures
Set type: gene sets mined from supplementary tables of open-access papers
Resource: https://rummagene.com/

Labelled up (47):
ACTR3B, AGBL5, AGPAT2, CARHSP1, CARM1, CATSPERG, CCNY, CHCHD5, CPEB3, CSNK1G2, DESI1, DUSP18, EHD1, FBXW5, GNA12, GRK4, ISG20L2, MAP1LC3A, MFAP3L, MIEF1, MTHFSD, NDUFA10, NEURL1, NSUN4, OSBP2,
PHKG2, PIM1, PPP1R16A, RAB7A, RABAC1, REEP2, SAE1, SARNP, SGSM2, SYCE2, TENT5C, TIMP2, TLCD3A, TNP1, TSACC, TSSK2, TSSK6, TTC7A, UBE2D2, UBQLNL, VRK3, WNT3

Gene list: PMC7084236-ijms-21-01572.nxml--UP-REGULATED GENES In High-Fertile Boars Vs Low-Fertile Boars
Study: PMC7084236
